# Sox21 (SRY (sex determining region Y)-box 21)

Organism: Mus musculus
Source: DoRothEA, low-confidence levels D and E
Confidence scale: A (highest, curated) to E (lowest, predicted from motifs or co-expression)

Confidence E, positive mode of regulation (665):
2200002D01Rik, 2610528J11Rik, 4930447C04Rik, 9330159F19Rik, AA986860, Aadac, Aadacl2, Abca12, Abca5, Abraxas1, Accsl, Adam17, Adam28, Adam29, Adamdec1, Adh7, Adprhl1, Agxt, Aldh1l2, Aldh3a1, Aldh3b2, Aldh3b3, Aldh7a1, Aldob, Ampd1,
Angptl3, Ank3, Ankhd1, Ankrd28, Ap1ar, Ap4s1, Apbb3, Apoa4, Apold1, Aqp2, Arhgap17, Arhgap40, Arhgef1, Arid3b, Arid4b, Arl14, Armh3, Asb5, Aspa, Atf6, Atm, Atp10b, Atp12a, Atp13a4, Atp13a5,
Atp2b4, Atp5if1, Atp6v0a4, AU021092, Barx2, Bbox1, Bcas1, Bcl11b, Bfsp1, Bicdl2, Blnk, Bmp2k, Bmp7, Bnip5, Bpifa3, Bpifb1, Bpifc, C1ra, C1rb, Cachd1, Cacna1f, Cacng2, Calhm5, Calm4, Calm5,
Camsap3, Capg, Capns2, Casp14, Catsperd, Cavin2, Cblc, Cbr4, Cbx5, Ccdc141, Ccnh, Ccr1, Ccr1l1, Cd36, Cd40lg, Cd72, Cd80, Cdh1, Cdh12, Ceacam1, Ceacam10, Ceacam2, Celf6, Cep192, Cers3,
Cfap61, Cfap91, Chct1, Cisd1, Ckmt1, Clasp2, Clca2, Cldn8, Clec16a, Clip4, Cnfn, Col17a1, Col1a2, Corin, Cripto, Crybg1, Crygn, Crym, Csta1, Csta2, Csta3, Cstdc4, Cstdc5, Cstdc6, Ctu1,
Cul1, Cwc25, Cwh43, Cxcl17, Cxcr2, Cyb561, Cylc1, Cyp24a1, Cyp2c55, Dapl1, Dcaf8, Ddx39a, Ddx42, Defb36, Dennd5a, Dhx57, Dlat, Dll3, Dmd, Dmkn, Dmp1, Dnah3, Dnajc10, Dnmbp, Dpy30,
Dsc1, Dsc2, Dsc3, Dsg1a, Dsg1b, Dsg1c, Dsg3, Dsg4, Dsp, Dtna, Dydc2, E2f8, Edn1, Eif3a, Eif3e, Elac2, Elavl4, Eogt, Ephb1, Epn3, Eps8l1, Erbb3, Ermn, Erp27, Esrp1,
Esrp2, Etv2, Evpl, Exoc3, Eya2, Ezh1, F2rl1, Fa2h, Fam171b, Fam25a, Fam3b, Fanci, Fbln5, Fbxl16, Fbxo27, Fetub, Fgfr3, Fhad1, Flg, Flg2, Flrt1, Foxn1, Foxr1, Frmpd2, Gab2,
Gabra3, Gabrq, Gabrr3, Galnt2, Galnt2l, Garre1, Gars1, Gas2, Gatad2a, Gbp10, Gbp11, Gbp4, Gbp6, Gbp8, Gbp9, Gdap1, Ggcx, Ggt6, Ghdc, Gimap3, Gimap5, Gjb4, Gjb5, Gjb6, Gli3,
Gns, Gp5, Gpr3, Gpr87, Gpx2, Greb1, Grhl2, Grin1, Gss, Gtf2h5, Gucy1b1, Gyg1, H2-Eb2, Heph, Hexa, Hgh1, Hipk1, Hmgcs2, Hnrnpa1, Hopx, Hrh1, Hs3st4, Hs3st6, Hspa4l, Hyal5,
Ido2, Ifna1, Ifna11, Ifna12, Ifna13, Ifna14, Ifna15, Ifna16, Ifna2, Ifna4, Ifna5, Ifna6, Ifna7, Ifna9, Ifnab, Ift81, Igfl3, Il1a, Il1f9, Il1r1, Il22ra1, Il36a, Il36rn, Il5ra, Immt,
Ina, Inava, Iqank1, Jph3, Kcnj16, Kcnmb2, Kif20b, Kitl, Klc3, Klf5, Klhdc7a, Klhl24, Klk11, Klk5, Klk7, Klk8, Kprp, Krt1, Krt10, Krt15, Krt17, Krt2, Krt32, Krt5, Krt75,
Krt77, Krtap1-5, Krtap3-1, Krtap3-2, Krtap3-3, Krtap5-2, Krtdap, Ksr1, Kyat1, Lad1, Lamb1, Lamp5, Lce1e, Lce1g, Leap2, Lgals7, Lhfpl3, Limk2, Lin7a, Lipm, Lnpep, Lonp1, Lonrf2, Lpar3, Lpp,
Lratd1, Lrba, Lrriq1, Lsmem2, Ltbp4, Luc7l2, Ly6d, Ly6g6c, Lypd2, Lypd6b, Mab21l4, Mak, Mal2, Manba, Map3k13, Map4k4, Maskbp3, Matcap2, Mbd5, Mbip, Mbnl2, Memo1, Mfsd11, Micu1, Mid1,
Minpp1, Mios, Mlc1, Mmp20, Mms19, Mos, Mroh2a, Mrtfb, Ms4a5, Msl1, Mt4, Mthfr, Muc15, Mucl3, Mycl, Mylk, Myo6, Myoc, Myt1, Nccrp1, Nectin4, Nell1, Net1, Nfasc, Nfia,
Nhlh2, Nipal1, Nkx6-2, Nlrc4, Nmu, Nono, Notum, Nphp4, Nr2e1, Nrg4, Ntf5, Ntm, Nucb2, Nxf2, Nxf7, Odam, Or1q1, Or3a1, Or3a1b, Or3a1c, Or4l1, Or4l15, Or51f2, Or51g1, Otop3,
Otx1, Ovol1, Ovol2, Oxct1, P2ry6, Padi1, Padi3, Pak6, Patj, Pcca, Pcdhgb1, Pcdhgb6, Pclo, Pdc, Pdcl2, Pex19, Pglyrp2, Pglyrp3, Pglyrp4, Phactr3, Phf19, Pidd1, Pik3c2g, Pip, Pip5k1c,
Pkp1, Pkp3, Pla2g2f, Pla2g3, Pla2g4f, Plce1, Plekhs1, Plod2, Plppr5, Plrg1, Plxdc2, Pnrc1, Pof1b, Popdc3, Ppig, Ppp1r14d, Ppp2r5a, Prdx6, Prdx6b, Prom2, Prr36, Prss22, Prss8, Psapl1, Psat1,
Psmb2, Ptk6, Ptpn12, Rab25, Rab27b, Rab7, Raet1d, Raet1e, Ranbp3, Rapgef5, Rasa2, Rasa4, Rasal1, Rasef, Rasgrf1, Rb1cc1, Rbbp5, Rbbp8, Rbbp8nl, Rcvrn, Rdh12, Rfx4, Rgs22, Rhbdl2, Rhcg,
Rhoa, Rhov, Rims1, Ripk4, Rit1, Rmdn3, Rnf151, Rnf182, Rnf213, Rnf216, Rnf223, Rnf6, Rp1, Rpa2, Rpl36al, Rps6kc1, Rragc, Rrs1, Runx1, Rusc1, Ryr2, S100a14, Sac3d1, Sack1a, Sack1b,
Sack1c, Sack1e, Sall4, Sbsn, Scel, Sdr16c5, Sdr42e1, Sdr9c7, Sec13, Sec16a, Serpina12, Serpina7, Serpinb11, Serpinb12, Serpinb13, Serpinb2, Serpinb3a, Serpinb3b, Serpinb3c, Serpinb3d, Serpinb5, Serpinb7, Sfn, Sgpp2, Shank1,
Shisal2a, Slc10a2, Slc10a5, Slc13a1, Slc13a2, Slc14a1, Slc16a10, Slc26a10, Slc39a8, Slc44a1, Slc4a7, Slc6a11, Slc6a13, Slc9b2, Slit3, Slurp1, Smagp, Smtnl1, Snx18, Sorbs1, Sox2, Sp8, Spaca1, Spam1, Spink5,
Spmap2, Spmip3, Spmip9, Sprr3, Sprr4, Sptssb, Srgap1, Ssh1, Steap2, Stfa1, Stfa2, Stfa2l1, Stfa3, Strip2, Sult2b1, Sult6b1, Sytl5, Taar2, Tardbp, Tasor, Tcaf2, Tcerg1l, Tcf4, Tenm3, Tex30,
Tex46, Tfap2a, Tfap2b, Tgm3, Thap12, Thsd4, Thsd7b, Tlcd4, Tm4sf4, Tmem181a, Tmem210, Tmem45b, Tmem9, Tmprss11f, Tmprss13, Tmprss4, Tnfrsf11b, Tnfsf12, Tnfsfm13, Tnpo1, Tns4, Tpd52l1, Tpk1, Trim29, Trp63,
Trpc4, Ttbk1, Ttc22, Ttc39a, Ttc6, Tubg2, Txndc2, Ubap2l, Ubl3, Ugt1a10, Ugt1a8, Ugt1a9, Ulbp1, Unc5a, Unc5b, Unc93a, Unc93a2, Uri1, Ush1g, Usp32, Usp54, Usp7, Vav3, Vhl, Vmn1r2,
Vmn1r238, Vmn1r261, Vmn1r3, Vmn1r72, Vmn1r73, Vmn1r74, Vmn1r75, Vmn1r76, Vmn1r77, Vmn1r78, Vmn1r79, Vmn1r80, Vmn1r81, Vmn1r82, Vmn1r83, Vmn1r84, Vstm2a, Vstm4, Wbp1l, Wdfy4, Wdr35, Wfdc5, Wnt7b, Wrn, Wwc2,
Xirp2, Xrra1, Zbtb20, Zdhhc3, Zfp112, Zfp185, Zfp248, Zfp366, Zfp667, Zfp711, Zfp750, Zfp78, Zfr, Zhx3, Zranb1
